CG18476 (uncharacterized protein)
Drosophila melanogaster, GTRD 18.06

Method: at least one ChIP-seq meta-cluster of the factor in the promoter, -1000 to +100 bp from the transcription start site

Bound genes (608):
AANATL7, Ac13E, Ac78C, Acat1, Acbp1, Ace, Acsf2, Act5C, Adck1, Adgf-A, Adgf-A2, Aef1, Afg3l2, alc, Alg3, alphaCOP, amon, Amun, anox, AnxB10, aos, aph-1, Apoltp, app, Aptx,
aralar1, Argk1, Arl1, Art3, AsnS, ASPP, asRNA:CR43257, asRNA:CR44429, asRNA:CR44512, asRNA:CR44960, asRNA:CR45682, asRNA:CR45928, Atat, Atet, Atf3, Atpalpha, barc, bbg, bbx, bcd, Bdp1, ben, betaggt-I, bic, bin3,
blw, Boot, Brf, brm, brwl, Bulli, Ca-alpha1T, CAH3, CenG1A, CG10077, CG10147, CG10165, CG10347, CG10413, CG10479, CG10527, CG10555, CG10602, CG10660, CG11151, CG11267, CG11309, CG11357, CG1142, CG11686,
CG11857, CG11964, CG12118, CG12194, CG1227, CG12316, CG12321, CG12643, CG1275, CG12869, CG12935, CG13016, CG13018, CG13101, CG13293, CG13390, CG13501, CG13631, CG13896, CG13919, CG13921, CG14100, CG14434, CG14636, CG14757,
CG14965, CG14968, CG15019, CG15111, CG15118, CG15141, CG15390, CG15435, CG15646, CG15771, CG15894, CG1602, CG1607, CG1635, CG1662, CG16736, CG16762, CG17075, CG17260, CG17294, CG17574, CG17726, CG1774, CG17778, CG1785,
CG17896, CG1792, CG18128, CG18428, CG18622, CG1888, CG1907, CG2004, CG2246, CG2258, CG2608, CG2698, CG2930, CG3009, CG30411, CG31145, CG31174, CG31431, CG31789, CG31855, CG31886, CG32022, CG32100, CG32115, CG32176,
CG32243, CG32767, CG32808, CG32982, CG33116, CG33229, CG3348, CG34038, CG34056, CG34126, CG3437, CG34417, CG3552, CG3588, CG3609, CG3638, CG3788, CG3961, CG42240, CG42260, CG42268, CG42353, CG42394, CG42542, CG42671,
CG4297, CG4338, CG43658, CG43783, CG44286, CG4440, CG44569, CG4496, CG4497, CG45064, CG45065, CG4586, CG4658, CG4743, CG4829, CG5098, CG5131, CG5254, CG5335, CG5535, CG5541, CG5611, CG5757, CG5805, CG5815,
CG5828, CG5846, CG6204, CG6345, CG6415, CG6511, CG6565, CG6959, CG7029, CG7054, CG7099, CG7183, CG7369, CG7379, CG7601, CG7632, CG7639, CG7694, CG7737, CG7988, CG8034, CG8036, CG8079, CG8132, CG8142,
CG8188, CG8320, CG8419, CG8490, CG8788, CG8892, CG9147, CG9164, CG9331, CG9399, CG9471, CG9522, CG9743, CG9921, CG9948, CG9981, CG9992, chas, chb, Chchd2, chif, CHMP2B, chn, Chro, CIA30,
Ciao1, Cnep1r2, CngA, cnn, Con, Coq4, Coq7, corolla, Cox17, Cp190, cpo, CR15345, CrzR, cu, Cyp6u1, deltaCOP, Dh31-R, Dic1, didum, dlg1, dnc, Dp1, dpa, Dpit47, Dpp10,
ds, Dsp1, Dtwd2, Dus2, Dys, E(spl)m2-BFM, E(spl)m3-HLH, E(spl)m7-HLH, E(z), E23, ed, eEF1gamma, eIF2Bbeta, eIF4EHP, eIF6, elav, Elp5, Elp6, EMC6, Ent2, Eogt, Ets96B, f, Faf2, FBgn0028336,
FBgn0036999, FBgn0037010, FBgn0259700, FBgn0264816, Fbw5, Fbxl4, Fem-1, Fhos, Fkbp14, fkh, fliI, for, fray, frc, Fur1, fwd, fws, Gapdh2, gb, gce, GCS2beta, GIIIspla2, GILT2, Glyp, GNBP3,
Gorab, Gprk2, Grip71, Gs2, GstE13, Hasp, Helz, Hex-A, Hexo2, HmgZ, Hpf1, HPS1, Hr96, Hs2st, Hs3st-A, Hsp27, Hsp83, Ibf1, Ibf2, Idgf4, Idh3g, imd, Ing5, Ino80, InR,
IntS11, IntS6, ITP, jigr1, Kah, Kal1, Kank, Karl, kek1, klar, Kmn2, knk, Kpc1, l(2)gd1, l(2)k01209, l(3)04053, lama, Lamtor3, Ldh, lin-52, Lip4, lncRNA:CR31044, lncRNA:CR31840, lncRNA:CR32660, lncRNA:CR34335,
lncRNA:CR42657, lncRNA:CR42794, lncRNA:CR42862, lncRNA:CR43126, lncRNA:CR43287, lncRNA:CR43399, lncRNA:CR43626, lncRNA:CR43644, lncRNA:CR43714, lncRNA:CR43716, lncRNA:CR43849, lncRNA:CR44149, lncRNA:CR44222, lncRNA:CR44503, lncRNA:CR44619, lncRNA:CR44651, lncRNA:CR44723, lncRNA:CR44810, lncRNA:CR45037, lncRNA:CR45345, lncRNA:CR45387, lncRNA:CR45650, lncRNA:CR45668, lncRNA:CR46229, lncRNA:flam,
Lon, LPCAT, LRP1, Mad, magu, Mal-A5, mars, MED15, MED17, mei-41, Mer, MESR4, MFS10, MFS18, mgl, Mgstl, MICAL-like, mir-282, mir-375, mir-9378, mlt, Mnat9, Moe, Mon1, Mppe,
mrj, MRP, mRpL24, mRpL27, mRpL4, mRpL41, mRpS10, mRpS2, mRpS23, mrt, msi, Mtl, mtSSB, Mur2B, Myo95E, MYPT-75D, nac, nan, ND-24, ND-ASHI, nebu, nej, Nepl19, Nepl20, NimC4,
ninaG, nord, Npc2d, Nrx-1, Nubp2, nuf, orb2, org-1, osp, OtopLa, out, PAN3, papi, par-6, Patsas, pbl, pck, Pde6, pdgy, pds5, Pdss2, Pex11ab, PGRP-LB, ph-p, phr6-4,
Phyhd1, Pi3K21B, Piezo, PIG-F, PIG-G, PIG-Q, pigs, Pih1D1, pita, PKD, PNPase, Polr2J, pont, prage, prtp, ptc, Ptpmeg, Ptpmeg2, pyd, pyx, RanGAP, RapGAP1, RasGAP1, rdgC, Rdh,
Rdh1, rdog, Reck, ReepA, Reg-5, Reph, Reps, RhoGAP16F, RhoGEF4, Rint1, RluA-1, Rme-8, row, RpL18A, RpL34b, RpS5a, Rtel1, Rtnl1, rumi, Sarm, scaRNA:MeU1b-A234, scaRNA:MeU5-C46, Scr, sdk, sds22,
sdt, SerRS, Sesn, Setd3, sff, sgg, Shc, shep, shn, Sirt6, Sk2, skd, SLC5A11, SLIRP1, sls, sm, SMC6, Smyd4-3, snoRNA:Me28S-A982a, snoRNA:Me28S-G3255a, snoRNA:Or-aca5, snoRNA:Psi28S-2949, Snx21, sp3, spri,
Sptr, Sptz, Src64B, Ssl1, stan, stops, stv, Svil, Syx4, tank, TBC1d7, Tcs5, TH1, ThrRS, tin, Tina-1, Tob, Toll-7, TP53INP, Traf6, TRAM, Treh, Trmt6, tRNA:His-GTG-1-2, tRNA:His-GTG-1-3,
tRNA:Leu-CAA-2-2, tRNA:Thr-TGT-2-3, tRNA:Tyr-GTA-1-7, tRNA:Tyr-GTA-1-8, tRNA:Val-TAC-1-1, Tsp29Fb, Tsp42Eg, Tsp42El, Tsp5D, tst, tty, tutl, twz, U2af50, Ucp4A, Ufsp1, Ugalt, Uhg4, unc-119, Usp12-46, Vha68-2, Vinc, Vps33B, Wdr24, Wdr37,
Wdr81, wech, wrd, wtrw, X11Lbeta, yin, Ype, ZnT63C
